# TG(22:5(4Z,7Z,10Z,13Z,16Z)/24:1(15Z)/22:6(4Z,7Z,10Z,13Z,16Z,19Z))

Organism: Homo sapiens
Source: Harmonizome dataset HMDB Metabolites of Enzymes
Set type: metabolite
Association: protein-metabolite associations by manual literature curation
Measurement: association by literature curation

Genes (34):
- APOA1 (apolipoprotein A1)
- APOA4 (apolipoprotein A4)
- APOA5 (apolipoprotein A5)
- APOB (apolipoprotein B)
- APOC3 (apolipoprotein C3)
- APOE (apolipoprotein E)
- CD36 (CD36 molecule (CD36 blood group))
- CEL (carboxyl ester lipase)
- CES1 (carboxylesterase 1)
- CETP (cholesteryl ester transfer protein)
- CPT1A (carnitine palmitoyltransferase 1A)
- CPT1B (carnitine palmitoyltransferase 1B)
- CPT2 (carnitine palmitoyltransferase 2)
- DGAT1 (diacylglycerol O-acyltransferase 1)
- DGAT2 (diacylglycerol O-acyltransferase 2)
- LIPA (lipase A, lysosomal acid type)
- LIPC (lipase C, hepatic type)
- LIPE (lipase E, hormone sensitive type)
- LIPF (lipase F, gastric type)
- LIPG (lipase G, endothelial type)
- LPL (lipoprotein lipase)
- MGLL (monoglyceride lipase)
- MOGAT1 (monoacylglycerol O-acyltransferase 1)
- MOGAT2 (monoacylglycerol O-acyltransferase 2)
- MOGAT3 (monoacylglycerol O-acyltransferase 3)
- MTTP (microsomal triglyceride transfer protein)
- P4HB (prolyl 4-hydroxylase subunit beta)
- PLB1 (phospholipase B1)
- PNLIP (pancreatic lipase)
- PNLIPRP1 (pancreatic lipase related protein 1)
- PNLIPRP2 (pancreatic lipase related protein 2 (gene/pseudogene))
- PNPLA3 (patatin like domain 3, 1-acylglycerol-3-phosphate O-acyltransferase)
- PNPLA4 (patatin like domain 4, phospholipase and triacylglycerol lipase)
- SLC27A1 (solute carrier family 27 member 1)

Link: http://www.hmdb.ca/metabolites/HMDB55027
